Gene list: 19395651-TableS1a
Species: Homo sapiens
Database: Harmonizome dataset GeneSigDB Published Gene Signatures
Study: PMID:19395651
Link: http://genesigdb.org/genesigdb/signaturedetail.jsp?signatureId=19395651-TableS1a
Set type: PubMedID
Association: gene-PubMedID associations by PubMedID of publication reporting gene signature
Measurement: association by data aggregation

Genes (89):
MYBPC2, IGFBP5, ELF5, AP1M2, EPCAM, UNC13B, PRELID3A, NOL4L, BDKRB2, HS2ST1, DDR2, KNG1, CCBE1, SH3BGRL, SELENOI, USP34, SERPINB5, SETD5, B3GALNT1, SLPI, RBMS1, ADGRL3, CSN3, MGST1, ZBTB20,
COXFA4L3, COL9A1, MACC1, H3-3B, TMC4, ARL15, CCN1, WNT10A, PTHLH, IRF6, KDF1, AKAP13, CDH1, TNC, MPZL2, KRT14, ELOVL6, LRRC8D, NRCAM, DST, TRPS1, MYO1D, ARHGAP18, KRT7, TNNC1,
CA6, GSTA4, CACHD1, GAB2, EFNA5, VPS13B, BLNK, EPS15, TBC1D5, LHFPL6, CLCA2, METTL24, DSP, SLIT2, FOXF1, SBK1, TFAP2C, KCNK1, ST14, INHBA, ESRP1, CLDN7, LTBP2, ADAMTS1, TF,
LCN2, CDCP1, LBP, ADK, PLEKHB1, RTN1, ITGB4, CLCA1, MMP19, ALPL, LAD1, CHI3L1, DSG2, STARD8
